Gene set: carbohydrate derivative transport
Species: Homo sapiens
Database: Harmonizome dataset GO Biological Process Annotations 2023
Description: The directed movement of a carbohydrate derivative into, out of or within a cell, or between cells, by means of some agent such as a transporter or pore. (Gene Ontology, GO_1901264)
Link: http://amigo.geneontology.org/amigo/term/GO_1901264
Set type: biological process
Association: gene-biological process associations from curated gene annotations
Measurement: association by literature curation

Genes (18):
ABCG1 CLN3 CPTP EHHADH MFSD2A NPC2 PLA2G10 PLTP SCARB1 SLC10A7 SLC15A2 SLC15A3 SLC15A4 SLC25A19 SLC29A1 SLC29A2 SLC29A3 VLDLR
